AURKAIP1 (aurora kinase A interacting protein 1)
Homo sapiens, TFLink, small-scale evidence

Targets (5):
- AHR (aryl hydrocarbon receptor): inferred by curator [TRRUST]; PMID 11469723, 29087512
- GREB1 (growth regulating estrogen receptor binding 1): inferred by curator [TRRUST]; PMID 21984905, 29087512
- NFKB2 (nuclear factor kappa B subunit 2): inferred by curator [TRRUST]; PMID 21984905, 29087512
- RSF1 (remodeling and spacing factor 1): inferred by curator [TRRUST]; PMID 21984905, 29087512
- TFF1 (trefoil factor 1): inferred by curator [TRRUST]; PMID 21984905, 29087512
